# SNU-387

Organism: Homo sapiens
Source: Harmonizome dataset COSMIC Cell Line Gene CNV Profiles
Set type: cell line
Association: gene-cell line associations by copy number variation of gene across cell lines
Measurement: copy number variation by microarray

High copy number (84):
SLC29A2, NPAS4, CD248, B3GNT1, YIF1A, PACS1, TMEM151A, RAB1B, KLC2, RIN1, BRMS1, CNIH2, CCS, RBM14, MRPL11, BBS1, ZDHHC24, CCDC87, PELI3, ACTN3, CTSF, DPP3, RBM4, RBM4B, SPTBN2,
RBM14-RBM4, RHOD, ALDH3B1, C11orf86, RCE1, MIR4691, NDUFS8, LRFN4, TCIRG1, TOP6BL, SYT12, PC, PPP1CA, ALDH3B2, ANKRD13D, C11orf24, CHKA, LOC100130987, SSH3, CLCF1, POLD4, RAD9A, GRK2, UNC93B1, TBC1D10C,
AIP, PITPNM1, CDK2AP2, DOC2GP, CABP2, CARNS1, RPS6KB2, TBX10, GPR152, CABP4, PTPRCAP, TMEM134, NUDT8, CORO1B, ACY3, KDM2A, KMT5B, LRP5, NDUFV1-DT, NDUFV1, GSTP1, GAL, TESMIN, CPT1A, MRPL21,
IGHMBP2, MYEOV, FGF3, FGF4, FGF19, CCND1, LTO1, FAM86C2P, PPP6R3

Low copy number (12):
IZUMO3 IFNA22P IFNA5 KLHL9 ELAVL2 CES1P1 IFNA6 IFNA13 IFNA2 IFNA8 IFNA1 IFNE
